# autosomal dominant isolated macrothrombocytopenia 1

Organism: Danio rerio
Source: Alliance of Genome Resources disease annotations
Evidence codes: IEA electronic annotation

A thrombocytopenia that is characterized by macrothrombocytopenia with normal platelet aggregation and has material basis in autosomal dominant inheritance of mutation in the tubulin beta-1 (TUBB1) gene on chromosome 20q13.3.

Associated genes (8):
- tubb1 (tubulin, beta 1 class VI): implicated via orthology, IEA based on TUBB1 (Hsa)
- tubb2 (tubulin, beta 2A class IIa): implicated via orthology, IEA based on TUB2 (Sce)
- tubb2b (tubulin, beta 2b): implicated via orthology, IEA based on TUB2 (Sce)
- tubb4ba (tubulin, beta 4B class IVba): implicated via orthology, IEA based on TUB2 (Sce)
- tubb4bb (tubulin, beta 4B class IVbb): implicated via orthology, IEA based on TUB2 (Sce)
- tubb4bl (tubulin, beta 4B class IVb-like): implicated via orthology, IEA based on TUB2 (Sce)
- tubb5 (tubulin, beta 5): implicated via orthology, IEA based on TUB2 (Sce)
- zgc:65894 (zgc:65894): implicated via orthology, IEA based on TUB2 (Sce)

Identifier: DOID:0090102
Synonyms: autosomal dominant macrothrombocytopenia TUBB1-related; MACTHC1; TUBB1-RELATED CONDITION
Parent terms: is a autosomal dominant disease; is a Isolated Macrothrombocytopenia
